intrinsic component of mitochondrial outer membrane
Homo sapiens, Harmonizome dataset GO Cellular Component Annotations

The component of the mitochondrial outer membrane consisting of the gene products that have some covalently attached part (e.g. peptide sequence or GPI anchor) which spans or is embedded in one or both leaflets of the membrane. (Gene Ontology, GO_0031306)

Link: http://amigo.geneontology.org/amigo/term/GO:0031306
Set type: cellular component
Association: gene-cellular component associations from curated gene annotations
Measurement: association by literature curation

Genes (18):
- ABCB6 (ATP binding cassette subfamily B member 6 (LAN blood group))
- ARMCX3 (armadillo repeat containing X-linked 3)
- BAK1 (BCL2 antagonist/killer 1)
- BNIP3 (BCL2 interacting protein 3)
- CPT1A (carnitine palmitoyltransferase 1A)
- DMPK (DM1 protein kinase)
- FIS1 (fission, mitochondrial 1)
- FUNDC1 (FUN14 domain containing 1)
- FUNDC2 (FUN14 domain containing 2)
- GDAP1 (ganglioside induced differentiation associated protein 1)
- MFN2 (mitofusin 2)
- MGARP (mitochondria localized glutamic acid rich protein)
- MUL1 (mitochondrial E3 ubiquitin protein ligase 1)
- PINK1 (PTEN induced kinase 1)
- RHOT1 (ras homolog family member T1)
- RHOT2 (ras homolog family member T2)
- SYNJ2BP (synaptojanin 2 binding protein)
- TOMM40 (translocase of outer mitochondrial membrane 40)
